Set: dipeptidyl-peptidase activity
Species: Homo sapiens
Database: Harmonizome dataset GO Molecular Function Annotations 2025
Description: Catalysis of the hydrolysis of N-terminal dipeptides from a polypeptide chain. (Gene Ontology, GO_0008239)
Link: http://amigo.geneontology.org/amigo/term/GO:0008239
Set type: molecular function
Association: gene-molecular function associations from curated gene annotations
Measurement: association by literature curation

Genes (11):
DPP9, NAALAD2, GLMN, DPP6, DPP8, DPP7, DPP10, DPP3, DPP4, PRSS16, PRCP
